Organism: Macaca mulatta
Source: Gene Ontology annotations
Aspect: molecular function
Evidence codes: IEA electronic annotation

Genes annotated directly (3):
- ME1: enables, IEA
- ME3: enables, IEA
- ME2: enables, IEA

GO term: malic enzyme activity
Catalysis of the oxidative decarboxylation of malate with the concomitant production of pyruvate.
Identifier: GO:0004470
Parent terms: is a malate dehydrogenase activity
Child terms with annotated genes: malate dehydrogenase (decarboxylating) (NAD+) activity (1); malate dehydrogenase (decarboxylating) (NADP+) activity (2)
